# exaggerated asynchrony early emb WBPhenotype:0001121

Organism: Caenorhabditis elegans
Source: WormEnrichr library Phenotypes WormBase 2018
Set type: genes associated with a phenotype

Genes (35):
mcm-7 rfc-3 npp-1 lig-1 pri-1 cdc-5L rfc-4 mel-28 rnr-2 ima-2 rpa-1 ran-3 lrr-1 dut-1 npl-4.2 npl-4.1 rnr-1 cin-4 rpb-11 mesp-1 mcm-3 K08E5.4 mpk-1 sds-22 T24C4.5
rfc-1 pold-1 C40H5.8 top-2 dli-1 hpo-41 mcm-6 sld-2 pri-2 mcm-5
